Drosophila auraria: curated Gene Ontology annotations
Source: UniProt-GOA
Evidence codes: ISS sequence or structural similarity

alpha-amylase activity (molecular function, GO:0004556)
- Amyrel (Alpha-amylase-related protein): enables, ISS
